Organism: Rattus norvegicus
Source: TransmiR v3, literature

Activated microRNAs (1):
- rno-mir-126: peripheral blood mononuclear cells, ChIP; PMID 32818384

Transcription factor: Tet2 (tet methylcytosine dioxygenase 2)
